# Megalencephalic leukoencephalopathy with subcortical cysts

Organism: Homo sapiens
Source: Harmonizome dataset CTD Gene-Disease Associations
Set type: disease
Association: gene-disease associations by manual literature curation
Measurement: association by literature curation

Megalencephalic leukoencephalopathy with subcortical cysts (MLC) is a form of leukodystrophy that is characterized by infantile-onset macrocephaly, often with mild neurologic symptoms at presentation (such as mild motor delay), which worsen over years to poor ambulation, falls, ataxia, spasticity, increasing seizures and cognitive decline. Brain magnetic resonance imaging (MRI) reveals diffusely abnormal and mildly swollen white matter as well as subcortical cysts in the anterior temporal and frontoparietal regions. (Orphanet Rare Disease Ontology, Orphanet_2478)

Genes (1):
- MLC1 (modulator of VRAC current 1)

Link: http://ctdbase.org/detail.go?type=disease&acc=MESH:C536141
